# Pioglitazone

Organism: Homo sapiens
Source: Harmonizome dataset HMDB Metabolites of Enzymes
Set type: metabolite
Association: protein-metabolite associations by manual literature curation
Measurement: association by literature curation

A member of the class of thiazolidenediones that is 1,3-thiazolidine-2,4-dione substituted by a benzyl group at position 5 which in turn is substituted by a 2-(5-ethylpyridin-2-yl)ethoxy group at position 4 of the phenyl ring. It exhibits hypoglycemic activity. (Chemical Entities of Biological Interest Ontology, CHEBI_8228)

Genes (9):
CYP2C19, SLCO1B1, CYP3A4, PTGS1, PPARG, CYP2C8, CYP2C9, CYP2D6, SLCO1B3

Link: http://www.hmdb.ca/metabolites/HMDB15264
